Organism: Candida tropicalis MYA-3404
Source: Gene Ontology annotations
Aspect: biological process
Evidence codes: IEA electronic annotation

Genes annotated directly (2):
- MOB2 (Mob2p): acts upstream of or within, IEA
- SUR7 (Sur7p): acts upstream of or within, IEA

Further genes annotated to more specific terms (2):
- IQG1 (Iqg1p)
- SLA1 (cytoskeletal protein-binding protein)

GO term: cortical actin cytoskeleton organization
A process that is carried out at the cellular level which results in the assembly, arrangement of constituent parts, or disassembly of actin-based cytoskeletal structures in the cell cortex, i.e. just beneath the plasma membrane.
Identifier: GO:0030866
Synonyms: actin cortex stabilization; cortical actin cytoskeleton organisation; cortical actin cytoskeleton stabilization
Parent terms: is a actin cytoskeleton organization; is a cortical cytoskeleton organization
Child terms with annotated genes: actin cortical patch assembly (1); actin cortical patch organization (1); actomyosin contractile ring organization (1)
